# R5BL

Organism: Caenorhabditis elegans
Source: WormBase anatomy annotations

Post-embryonic cell of pedigree V6L.ppppaapa, male sensory rays, neuron, darkly staining tip, open to outside.

Genes expressed here (39):
- ins-2 (putative insulin-like peptide beta-type 2): WBPaper00004623
- che-2 (WD_REPEATS_REGION domain-containing protein): WBPaper00003761
- unc-18 (Acetylcholine regulator unc-18): uncertain, WBPaper00028400
- nhr-22 (Nuclear hormone receptor family member nhr-22): uncertain, WBPaper00006194
- osm-9 (Ion transport domain-containing protein): WBPaper00031243
- chn-1 (E3 ubiquitin-protein ligase CHIP): uncertain, WBPaper00006537
- cwp-5 (Coexpressed With Polycystins): WBPaper00036024
- flp-17 (FMRF-Like Peptide): WBPaper00006506 | uncertain, WBPaper00024197
- rcan-1 (Calcipressin-like protein): uncertain, WBPaper00005829
- eff-1 (Protein kinase domain-containing protein): uncertain, WBPaper00005122
- unc-130 (Forkhead box protein unc-130): WBPaper00004380
- che-13 (Intraflagellar transport protein che-13): WBPaper00005786
- egl-2 (Potassium voltage-gated channel protein eag): uncertain, WBPaper00003771
- nphp-4 (uncharacterized protein): WBPaper00025076
- ldb-1 (LIM domain-binding protein 1;LIM interaction domain-containing protein): WBPaper00004360
- bbs-5 (BBSome complex member bbs-5): WBPaper00013451
- nphp-1 (Nephrocystin-1-like protein): WBPaper00025076
- eat-20 (Abnormal pharyngeal pumping eat-20): WBPaper00003907
- klp-6 (Kinesin-like protein): WBPaper00025021
- flp-6 (QQDSEVEREMM): WBPaper00006506 | uncertain, WBPaper00024197
- mec-6 (Mechanosensory abnormality protein 6): WBPaper00005591
- pkd-2 (Polycystin-2): WBPaper00003680; WBPaper00004854; WBPaper00024944; 3 more
- mab-3 (Protein male abnormal 3): WBPaper00004324
- lov-1 (Location of vulva defective 1): WBPaper00003680; WBPaper00024944
- flp-12 (FMRF-Like Peptide): uncertain, WBPaper00024197
- sop-3 (Mediator complex subunit 1;Mediator of RNA polymerase II transcription subunit 1.1): WBPaper00004616
- flp-5 (GAKFIRF-amide): WBPaper00006506 | uncertain, WBPaper00024197
- kal-1 (WAP-type 'four-disulfide core): uncertain, WBPaper00005138
- arl-6 (ADP-ribosylation factor-like protein 6): WBPaper00024444
- osm-5 (Intraflagellar transport protein 88 homolog): WBPaper00004603
- gly-2 (Alpha-1,6-mannosylglycoprotein 6-beta-N-acetylglucosaminyltransferase): WBPaper00005377
- mab-20 (Semaphorin-2A): WBPaper00003939
- atp-2 (ATP synthase subunit beta, mitochondrial): WBPaper00024944
- arl-13 (ADP-ribosylation factor-like protein 13B): WBPaper00024444
- ceh-13 (Homeobox protein ceh-13): WBPaper00005911
- flp-19 (WANQVRF-amide): uncertain, WBPaper00024197
- bas-1 (Aromatic-L-amino-acid decarboxylase): uncertain, WBPaper00024422
- stam-1 (Signal transducing adapter molecule 1): WBPaper00030801
- hsp-43 (SHSP domain-containing protein): uncertain, WBPaper00004387

Genes expressed here: WBPaper00024175 (4):
bbs-1, bbs-2, bbs-8, osm-12

Genes expressed here: uncertain, WBPaper00013489 (13):
- cwp-2 (uncharacterized protein)
- cwp-3 (Coexpressed With Polycystins)
- ceh-48 (One cut domain family member)
- cwp-1 (uncharacterized protein)
- ces-2 (Transcription factor ces-2)
- srw-140 (G-protein coupled receptors family 1 profile domain-containing protein)
- egl-46 (Transcription factor egl-46)
- twk-9 (Potassium channel domain-containing protein;TWiK family of potassium channels protein 9)
- AH6.3 (uncharacterized protein)
- cwp-4 (Coexpressed With Polycystins)
- aptf-4 (Transcription factor aptf-4)
- tbb-4 (Tubulin beta-4 chain)
- hlh-10 (Helix-loop-helix protein 10)

Identifier: WBbt:0004022
Synonyms: V6L.ppppaapa
Parent terms: is a post-embryonic cell; is a R5B; part of ray 5 left
